# MTF1 (metal regulatory transcription factor 1)

Organism: Homo sapiens
Source: ChEA3, GTEx co-expression library
Content: the 300 genes whose expression follows the factor's most closely across GTEx samples

Co-expressed genes (300):
SRPK1, CYB5R4, B3GNT8, CRLF3, CDA, AP5B1, PGD, UBAP1, FAM157A, SLC12A6, RP2, GMEB1, FPR2, PPP4C, PIK3CG, GPR141, S100A9, LILRB3, RHOG, C19orf38, MYD88, HPSE, SIGLEC5, MEFV, ADGRG3,
H2BC4, RNF149, ARL11, CPPED1, CHIC2, RAB5IF, SIRPB1, PLBD1, ZNF746, RGL4, CNEP1R1, SLC16A6, NCF2, GRK6, RIT1, OSTF1, ITGAM, LILRA6, PYGL, NAIF1, PPP1R3D, IL17RA, FRAT2, FCAR, OSCAR,
SLC16A3, FYB1, HBB, FBXL20, LCP1, RASGRP4, CD300LF, ADGRE2, RIPOR2, TOP3A, NME8, RELT, GCC1, CSNK1A1L, VTI1A, PROK2, FGR, COP1, H3-3A, APOBEC3A, ZDHHC18, ADAM8, XPO6, DHX34, LRRC25,
DOK3, CLP1, BIN2, TACC3, PELATON, NAIP, TLR1, HBA2, BST1, FAM53C, HCK, ZDHHC20, C3orf86P, ATG7, EVI2B, IL10RB, MXD1, CSF2RA, PHF23, SPI1, GMIP, VAV1, SIGLEC14, UBALD2, ARRB2,
SLC22A4, PADI4, SIGLEC7, IL18RAP, C5AR2, E2F2, ZNF586, ARID3A, BAZ1A, RGS19, SNX20, CSF3R, SIGLEC9, MCTP2, MTX1, IGSF6, APBB1IP, FAM151B, CKLF, NFE2, GPSM3, QTGAL, FPR1, CEACAM3, SELPLG,
RAC2, CLEC4A, CR1, TNFRSF10C, USB1, TREML3P, WAS, LINC00937, PRAM1, NCF4, FCGR2A, CD300C, PLXNC1, UPP1, FGD3, S100Z, FFAR2, LYN, TNFSF13B, TBXAS1, NLRP12, APOBR, ST20, H2BC11, SLC9A8,
PFKFB4, LILRA2, PSTPIP1, SNORD89, ATP11B, ELL, PGS1, ITGB2, TAF12, DUSP18, FCER1G, TLR8, TREM1, TRIM25, DHRS13, RALB, GLT1D1, NCR1, LUCAT1, S100A11, C3orf62, LILRA1, PANK2, CIDEB, VSTM1,
LAPTM5, GPR84, TALDO1, STXBP2, RGS18, PIAS1, LINC00528, ARID3B, ZNF18, C16orf54, RIN3, TCP11L2, CD53, HRH2, C5AR1, TLR2, CFP, AQP9, DUS2, CEACAM21, PEAK3, MYO1F, LIN54, ZNF394, TREML2,
NLRC4, SAMSN1, KIAA0825, LILRA5, FUT7, ZBTB34, DGCR11, BIN3, C1orf162, BMP2K, LAT2, ZNF101, MTMR3, ALOX5AP, CYTH4, AGO2, CYRIB, ABHD5, MAPK14, EXOSC4, TNFSF8, TTI2, LPAR2, SIRPB2, DYSF,
ADGRE1, ALOX5, TFIP11, CCR1, TMEM71, SEMA4A, PILRA, LSM12, NHSL2, ZNF143, SH3BGRL3, NCF1C, MKNK1-AS1, RNASEK, ZNF230, RARA-AS1, PPCDC, UBXN2B, RAB8A, CXCR1, R3HDM4, FADD, DNTTIP1, GPR65, TSEN34,
CLEC4D, USP10, ATOSB, USP15, RNF24, H2AC6, SHKBP1, CTDP1, DARS1-AS1, NCF1B, AOAH, IPMK, HAPSTR1, LINC01270, CSF2RB, NRBF2, CWF19L1, TLR6, LILRB2, MSL3, ITGAX, COTL1, B9D2, USP32, ADGRE3,
TYROBP, SELL, CST7, RABIF, CCNK, SLA, PTAFR, MXD3, CXCR2, NCF1, PIK3R5, MAK, JAML, FERMT3, ZNF200, GALNT14, ERI1, CGAS, ARHGAP9, TUBB1, DEF6, JAK3, SIRT7, CARD8-AS1, MIR646HG
